SNAI3 (snail family transcriptional repressor 3)
Homo sapiens, ChEA3 tissue library, other lower GI

Content: genes co-expressed with the factor in samples of this tissue

Co-expressed genes (300):
NHLRC1, FHL2, FOXO3B, SLC1A5, CBS, RAB7A, SH2B2, ABHD4, HLX, TFE3, TGFB1, CTIF, USB1, FBLN5, CTD-2302E22.5, ARHGAP23, ZNF653, SLC9A1, ARHGEF2, PLBD2, GORASP2, CIDEA, BCL9L, UBAP1, EPAS1,
CITED2, ZFYVE1, PIP5K1C, RCN3, CREB3L2, F8A3, ACTB, GNA12, ACTBP12, AGPAT1, RP11-579D7.8, PXDN, PPM1AP1, GARS1, VAX2, RP11-30M20.1, DPY19L2P5, EXT1, AC005251.3, FADS2, MEF2D, EHD3, NCOR2, PPP1R18, ULBP2,
CH507-236L23.2, CH507-338C24.2, CUX1, TIMP2, CDKN1A, RP11-577H5.5, TP53I11, MTRNR2L2, MMP2, HSPB6, TRAM2, PROS2P, TGFBI, ATF4, NBL1, LOXL2, AFAP1, AC007618.3, EHD2, MYADM, AC093698.1, OTOG, FBXO10, TMPRSS6, TPP1,
PRKCA, SZRD1, C17orf100, AC097533.1, AC004870.5, STIP1P3, MFAP4, RP5-972B16.2, ACTG1P15, IGLL3P, RPSAP1, AXL, JDP2, ECE1, UCN, RP11-364P2.2, HCN2, CTNNA1P1, AC005094.2, TEX261, CLIP2, FTL, CYP2F2P, LDLR, DUSP7,
FBXL7, FAM167A, ZYX, HS3ST3A1, SQSTM1, BCL7B, TCP1P1, COTL1, EEIG1, PXDC1, AC008850.3, PBXIP1, RP11-452G18.1, RHOA, PCDHGA12, LRP1, ARSI, RP11-730A19.9, MRC2, ZBTB4, MRTFA, MMP14, AC004057.1, LAMP1, LITAF,
DKK3, YARS1, RP4-595K12.1, OLIG1, KNOP1P5, KIRREL1, TSKU, PDGFRB, LASP1, BOLA2P2, SLC41A1, SLC6A9, TIPE2, SLC12A4, PCDHGB7, PLPPR2, FKBP10, NDST1, FADS1, SH3PXD2A, CRTAP, ALDH1L2, GLMP, LLNLR-271C9.1, POU2F2,
NXPH4, RASA3, ICAM5, GAL3ST2, YBX3P1, COLGALT1, CALD1, PCDHGB5, HTR1B, GDF1, MAMLD1, CTD-2535L24.2, NTF4, BDKRB2, KCTD10, SELENON, SHC1, ANTXR1, SLC16A2, FSCN1, ADAMTSL5, SERINC4, PLXNA1, SCD, LTBP2,
ABL1, IRX2-DT, MRAS, LYNX1, UBE2R2, SPOCK1, FKBP1B, IRX2, GLIS2, SV2A, CLPTM1, SEMA7A, STK11IP, SP2, ELF4, CRTC3, KIF3C, BCORL1, GOLGA7, ZHX2, MRPL10, CEACAM3, RP1-102E24.1, SSC5D, CRTC2,
QRICH1, SESN2, ASAP1, SYPL2, MAN2B1, SREBF1, QSOX1, THBS2, TRIM8, GRIN2D, AC000078.5, PCDHGA3, PCOLCE, RAB33A, CHAC1, UBAP2L, IGFBP4, AC208162.1, AC225828.1, AC254847.1, MED15, FYCO1, MTSS2, GJA3, MAFG,
MARCHF4, DAG1, TEAD3, RUSC2, MAGOH3P, CACNA1H, MASP1, GRK5, F2R, ATOSB, HCFC1, GPR176, TSC22D4, LLGL1, RP11-694I15.7, VASN, FILIP1L, CNTNAP1, ART5, RAPGEF1, ADRA1B, RPS26P15, ABTB2, MIDEAS, VAT1L,
GPNMB, VCL, ZMIZ1, ZDHHC14, ZNF469, OR2S1P, GS1-124K5.12, ADRA1D, ZDHHC8, KLHL38, RPL35AP30, ZFAND3, CAVIN1, LPAR1, LOX, OLFML2A, NID2, MAPKAPK2, FAM131C, KLHL29, TXNRD1, UBE2V1, UCN2, RAVER1, MARS1,
RP11-100G15.7, GLI2, ATP8B2, RIPPLY1, CTA-253N17.1, L1CAM, RP11-3L10.3, GABRA5, MEGF8, FEZ1, EPHA2, S1PR3, CYB5R3, DLGAP4, COL5A1, ULBP3, GS1-184P14.2, AL034550.1, FKBP9, FOLR3, GATAD2A, PFN1, MAP1LC3B, GBX2, SSTR1
